GO term: regulation of renal phosphate excretion
Species: Rattus norvegicus
Database: Gene Ontology annotations
Description: Any process that modulates the frequency, rate or extent of renal phosphate excretion.
Identifier: GO:1903402
Synonyms: regulation of renal phosphate ion excretion
Parent terms: is a regulation of excretion; is a regulation of renal system process
Regulates: regulates renal phosphate excretion
Child terms with annotated genes: negative regulation of renal phosphate excretion (1)
Aspect: biological process
Evidence codes: ISO sequence orthology

Genes annotated directly (1):
- Nherf1 (NHERF family PDZ scaffold protein 1): acts upstream of or within, ISO

Further genes annotated to more specific terms (1):
Stc1
